Organism: Homo sapiens
Source: Institute of Bioinformatics, Enrichment Map gene sets

Genes (14):
- NFKBIA (NFKB inhibitor alpha)
- LTA (lymphotoxin alpha)
- RELB (RELB proto-oncogene, NF-kB subunit)
- NFKB2 (nuclear factor kappa B subunit 2)
- TRAF2 (TNF receptor associated factor 2)
- LTB (lymphotoxin beta)
- JUN (Jun proto-oncogene, AP-1 transcription factor subunit)
- TNFRSF1B (TNF receptor superfamily member 1B)
- TRAF3 (TNF receptor associated factor 3)
- TRAF5 (TNF receptor associated factor 5)
- LTBR (lymphotoxin beta receptor)
- NFKB1 (nuclear factor kappa B subunit 1)
- RELA (RELA proto-oncogene, NF-kB subunit)
- TNFRSF1A (TNF receptor superfamily member 1A)

Pathway: TNFSF3
